# PSEUDOEPHEDRINE POLISTIREX

Organism: Homo sapiens
Source: Harmonizome dataset DGIdb Drug Targets 2026
Set type: drug
Association: protein-drug associations by data aggregation and curation
Measurement: association by data aggregation

Genes (17):
- GLA (galactosidase alpha)
- PKM (pyruvate kinase M1/2)
- ADRA2A (adrenoceptor alpha 2A)
- ALOX15B (arachidonate 15-lipoxygenase type B)
- ADRA1A (adrenoceptor alpha 1A)
- SLC6A2 (solute carrier family 6 member 2)
- THPO (thrombopoietin)
- SLC6A3 (solute carrier family 6 member 3)
- SLC6A4 (solute carrier family 6 member 4)
- ALOX15 (arachidonate 15-lipoxygenase)
- ADRB2 (adrenoceptor beta 2)
- DRD2 (dopamine receptor D2)
- HSD17B10 (hydroxysteroid 17-beta dehydrogenase 10)
- CYP2C9 (cytochrome P450 family 2 subfamily C member 9)
- CYP2C19 (cytochrome P450 family 2 subfamily C member 19)
- CYP2D6 (cytochrome P450 family 2 subfamily D member 6 (gene/pseudogene))
- CYP3A4 (cytochrome P450 family 3 subfamily A member 4)

Link: https://dgidb.org/results?searchType=drug&searchTerms=PSEUDOEPHEDRINE POLISTIREX
